Curated Gene Ontology annotations of one organism
Evidence codes: EXP inferred from experiment; ISS sequence or structural similarity

glutamine synthetase activity (molecular function, GO:0004356)
- glnA (Glutamine synthetase): enables, ISS

glyceraldehyde-3-phosphate dehydrogenase (NAD+) (phosphorylating) activity (molecular function, GO:0004365)
- gap (Glyceraldehyde-3-phosphate dehydrogenase): enables, EXP PMID:2165475

glyceraldehyde-3-phosphate dehydrogenase (NADP+) (phosphorylating) activity (molecular function, GO:0047100)
- gap: enables, EXP PMID:2165475

cytoplasm (cellular component, GO:0005737)
- glnA: located in, ISS

Organism: Pyrococcus woesei
